# positive regulation of circadian rhythm (GO:0042753)

Organism: Drosophila melanogaster
Source: FlyEnrichr library GO Biological Process GeneRIF Predicted zscore
Set type: genes predicted for the term from their co-expression with genes already linked to it

Genes (82):
- 5-HT2B (5-hydroxytryptamine (serotonin) receptor 2B)
- Ace (Acetylcholine esterase)
- Actbeta (Activin-beta)
- Amph (Amphiphysin)
- anchor (anchor)
- Aplip1 (APPL-interacting protein 1)
- Appl (beta amyloid protein precursor-like)
- bdl (borderless)
- brp (bruchpilot)
- Ca-alpha1D (Ca[2+]-channel protein alpha[[1]] subunit D)
- Cadps (Calcium-dependent secretion activator)
- CASK (CASK)
- Cds (CDP-diacylglycerol synthase)
- comt (comatose)
- Cow (Carrier of Wingless)
- cpo (couch potato)
- cpx (complexin)
- csw (corkscrew)
- Dif (Dorsal-related immunity factor)
- dnr1 (defense repressor 1)
- DopEcR (Dopamine/Ecdysteroid receptor)
- eas (easily shocked)
- EndoA (Endophilin A)
- eys (eyes shut)
- Fife (fife)
- fred (friend of echinoid)
- futsch (futsch)
- Ggamma1 (G protein gamma subunit 1)
- Hs3st-A (Heparan sulfate 3-O sulfotransferase-A)
- lap (like-AP180)
- Lpin (Lipin)
- Mhcl (Myosin heavy chain-like)
- Mob2 (Mob2)
- na (narrow abdomen)
- Nep3 (Neprilysin 3)
- Nep4 (Neprilysin 4)
- ninaB (neither inactivation nor afterpotential B)
- ninaC (neither inactivation nor afterpotential C)
- ninaE (neither inactivation nor afterpotential E)
- Nlg2 (Neuroligin 2)
- norpA (no receptor potential A)
- Nrx-1 (Neurexin 1)
- nSyb (neuronal Synaptobrevin)
- nwk (nervous wreck)
- Oamb (Octopamine receptor in mushroom bodies)
- pan (pangolin)
- Pde6 (Phosphodiesterase 6)
- Pdfr (Pigment-dispersing factor receptor)
- per (period)
- Plc21C (Phospholipase C at 21C)
- ps (pasilla)
- qvr (quiver)
- Rab3 (Rab3)
- Rbp (RIM-binding protein)
- rdgB (retinal degeneration B)
- rg (rugose)
- sdt (stardust)
- sgg (shaggy)
- Sh (Shaker)
- Shal (Shaker cognate l)
- shi (shibire)
- Sik2 (Salt-inducible kinase 2)
- siz (schizo)
- sky (skywalker)
- slgA (sluggish A)
- spir (spire)
- stmA (stambha A)
- syd (sunday driver)
- Syn (Synapsin)
- Syt1 (Synaptotagmin 1)
- Syt4 (Synaptotagmin 4)
- t (tan)
- tau (tau)
- tim (timeless)
- trp (transient receptor potential)
- Tusp (tusp)
- tutl (turtle)
- unc-104 (uncoordinated-104)
- unc-13 (unc-13)
- unc79 (uncoordinated 79)
- unc80 (uncoordinated 80)
- vri (vrille)
